Organism: Mus musculus
Source: Mouse Genome Informatics, Mammalian Phenotype annotations of single-gene genotypes

Genes whose perturbation gives this phenotype (2):
- Mrps12 (mitochondrial ribosomal protein S12): Mrps12<em2.2Afi>/Mrps12<em2.2Afi> PMID:31721250
- Ntf3 (neurotrophin 3): Ntf3<tm1Par>/Ntf3<tm1Par> PMID:8841198

Further genes annotated to more specific terms (211):
Mthfd2, Mapk7, Platr4, Hdac9, Gla, Klk1, Vdr, Fzd8, Mybpc3, Irx4, Cela2a, Timp4, Pnpla2, Myh6, Lep, Foxh1, Emc4, Pkd1, Nedd4l, b2b3077Clo, b2b904.2Clo, Oxa1l, Ctsl, Cav1, Lama4,
Stk39, b2b1963Clo, Hmga1, b2b1879Clo, Abca1, Ptcd1, b2b635Clo, Ptpn11, b2b2696.2Clo, Arhgap24, b2b227Clo, Scn2b, Casq2, Gngt2, Rreb1, b2b1432Clo, Hey2, Atcayos, Fbn1, Trpm2, 5430431A17Rik, b2b2153.1Clo, Nos3, b2b1594Clo, Cav3,
b2b1430Clo, b2b2140Clo, b2b1117.2Clo, Ascc2, Hdnr, Ttn, Tonsl, Slc10a2, Ppp3r1, Hspb8, Gbe1, Tyk2, Lrp2, Tnnc1, Foxj1, Egfr, Arb2a, Atad5, Nppa, Mus81, b2b2362Clo, Ndufs6, Dusp8, b2b370Clo, b2b1200.2Clo,
Robo1, b2b1163.2Clo, Csrp3, Ier3, Klf15, Cpxm2, Cyp2j5, Vav3, Mlip, Cox7a1, b2b1511.2Clo, Dnah11, Adgrl2, hlb495, Nkx2-5, Ergic2, Ap2b1, Lmna, Tal1, Thbs4, Hspb7, Lox, b2b904Clo, Synm, Rnf19b,
b2b1511Clo, Mylk3, b2b227.2Clo, Gaa, Ergic3, Mrgprd, Ldb3, Col11a1, Slc2a12, Gcdh, Ncor1, b2b464Clo, Man1b1, Epo, Trim63, b2b1163Clo, b2b913Clo, Apol10b, Mir503hg, Fbxo22, Cnot3, b2b3183Clo, Scube3, Erg, Foxm1,
Myh10, Xlch, b2b2187Clo, b2b2153Clo, Dnah5, Tlr2, Ppp1r12b, Atp2a2, b2b383Clo, Nos1, Rxfp3, Pdlim5, b2b1714Clo, Gata5, Pfkm, Snrk, b2b1709Clo, b2b2187.2Clo, Adamts6, Slc8a1, Mb, Fitm1, Pla2g4a, Fitm2, Nexn,
Chga, Casp8, b2b2059Clo, b2b1117Clo, Xrcc5, Ckm, Smtn, Sos1, b2b918Clo, b2b2738Clo, Ins2, b2b2110Clo, Ndst1, Dnd1, Prdm15, Iqcb1, Agtr2, hlb521, Adam17, Fkbp1b, Lrig3, Vav2, Wnt5a, Itgb3, Zfp418,
Fnip1, Ryr2, Ckmt2, Atp1a1, b2b2362.2Clo, Hilpda, Rai2, Sec13, Raf1, Lamp2, b2b2153.2Clo, Prpf8, b2b842Clo, Plat, Lepr, hlb520, Baz1b, Des, Dsc2, Myl2, b2b1200Clo, b2b827Clo, b2b999Clo, Map3k12, Trappc10,
Sap130, Skil, Alpk3, Terc, b2b2110.2Clo, Eftud2, Fam120b, Hras, Atp6ap2, b2b3077.2Clo, b2b1723Clo

Phenotype: abnormal heart left ventricle size
anomaly of the average size of the left ventricle compared to the average for a particular population
Identifier: MP:0010578
Synonyms: abnormal left ventricle size
Parent terms: is a abnormal heart left ventricle morphology; is a abnormal heart ventricle size
Child terms with annotated genes: increased heart left ventricle size (167); decreased heart left ventricle size (44); abnormal heart left ventricle weight (41)
